# sulfur amino acid biosynthetic process

Organism: Candida tropicalis MYA-3404
Source: Gene Ontology annotations
Aspect: biological process
Evidence codes: IEA electronic annotation

The chemical reactions and pathways resulting in the formation of amino acids containing sulfur.

Genes annotated directly (1):
- CTRG_01492 (uncharacterized protein): acts upstream of or within, IEA

Further genes annotated to more specific terms (11):
CTRG_01109, CTRG_02772, CTRG_04903, CTRG_04980, CTRG_05546, CYS4, HOM6, MET1, MET15, MET16, MET2

Identifier: GO:0000097
Synonyms: sulfur amino acid anabolism; sulfur amino acid biosynthesis; sulfur amino acid formation; sulfur amino acid synthesis; sulphur amino acid biosynthesis; sulphur amino acid biosynthetic process
Parent terms: is a sulfur amino acid metabolic process; is a sulfur compound biosynthetic process; is a carboxylic acid biosynthetic process
Child terms with annotated genes: L-cysteine biosynthetic process (4); L-methionine biosynthetic process (7)
